Phenotype: normal protein aggregate center formation
Species: Schizosaccharomyces pombe
Database: PomBase single-locus phenotype annotations
Description: A cellular process phenotype observed in the vegetative growth phase of the life cycle in which protein aggregate center formation is normal (i.e. indistinguishable from wild type). Protein aggregate centers are composed of chaperones and misfolded proteins, and are reversibly formed in the nucleus and cytosol to shield thermosensitive proteins from degradation until conditions allow disaggregation and refolding.
Identifier: FYPO:0007301
Synonyms: normal PAC formation; normal protein aggregate center formation during vegetative growth; normal protein aggregate centre formation
Parent terms: is a normal cellular process during vegetative growth; is a normal cellular component organization

Genes whose perturbation gives this phenotype (6):
- bag102 (BAG family molecular chaperone regulator Bag102): bag102delta (deletion, microscopy) PMID:32075773
- hsf1 (DNA-binding transcription factor Hsf1): hsf1+ (wild_type, Overexpression, microscopy) PMID:33386485
- hsp16 (heat shock protein Hsp16): hsp16delta (deletion, microscopy) PMID:32075773
- hul5 (ubiquitin-protein ligase E3): hul5delta (deletion, microscopy) PMID:32075773
- san1 (RING finger protein): san1delta (deletion, microscopy) PMID:32075773
- ssa1 (heat shock protein Ssa1): ssa1delta (deletion, microscopy) PMID:32075773
